Synthetic Camphor
Homo sapiens, Probes & Drugs

Targets (8):
- ACHE (acetylcholinesterase (Yt blood group)): biochemical pActivity 4.3
- ALDH1A1 (aldehyde dehydrogenase 1 family member A1): biochemical pActivity 4.88
- LMNA (lamin A/C): biochemical pActivity 5.0
- MAPT (microtubule associated protein tau): biochemical pActivity 5.4
- RORC (RAR related orphan receptor C): biochemical pActivity 6.6
- TRPA1 (transient receptor potential cation channel subfamily A member 1): antagonist; biochemical pActivity 4.2
- TRPV1 (transient receptor potential cation channel subfamily V member 1): activator
- TRPV3 (transient receptor potential cation channel subfamily V member 3): activator
